Phenotype: shmoo formation: delayed
Species: Saccharomyces cerevisiae S288C
Database: Saccharomyces Genome Database phenotype annotations
Description: An alteration of morphology such that the cell has a mating projection, formed in response to mating pheromone by cells of Saccharomyces and other fungi with similar life cycles. Named after the Al Capp cartoon character, whose shape it resembles.

Genes whose perturbation gives this phenotype (2):
- ELO3 (fatty acid elongase ELO3): null, classical genetics, α-factor (20μg/ml), delayed shmoo formation in the null mutant (bar1 mutant background); after 4 hours, 45% had formed s PMID:28745545
- ELO2 (fatty acid elongase ELO2): null, classical genetics, α-factor (20μg/ml), delayed shmoo formation in the null mutant (bar1 mutant background); after 4 hours, 52% had formed s PMID:28745545
